Organism: Danio rerio
Source: FishEnrichr library GO Biological Process 2018
Set type: genes annotated to a Gene Ontology biological process

Genes (51):
- adprh (ADP-ribosylarginine hydrolase)
- afg3l2 (AFG3 like matrix AAA peptidase subunit 2)
- aph1b (aph-1B gamma-secretase subunit)
- bbs4 (Bardet-Biedl syndrome 4)
- eef1a1a (eukaryotic translation elongation factor 1 alpha 1a)
- eef1a1b (eukaryotic translation elongation factor 1 alpha 1b)
- eef1a1l1 (eukaryotic translation elongation factor 1 alpha 1, like 1)
- eef1a2 (eukaryotic translation elongation factor 1 alpha 2)
- gars1 (glycyl-tRNA synthetase 1)
- gspt1 (G1 to S phase transition 1)
- gspt1l (G1 to S phase transition 1, like)
- hbs1l (HBS1 like translational GTPase)
- hm13 (histocompatibility (minor) 13)
- lgmn (legumain)
- LOC100005129
- LOC100005266
- mrpl1 (mitochondrial ribosomal protein L1)
- mrpl10 (mitochondrial ribosomal protein L10)
- mrpl41 (mitochondrial ribosomal protein L41)
- mrpl51 (mitochondrial ribosomal protein L51)
- mrpl52 (mitochondrial ribosomal protein L52)
- mrpl55 (mitochondrial ribosomal protein L55)
- mrps11 (mitochondrial ribosomal protein S11)
- mrps7 (mitochondrial ribosomal protein S7)
- mrrf (mitochondrial ribosome recycling factor)
- nhp2 (NHP2 ribonucleoprotein homolog (yeast))
- oma1 (OMA1 zinc metallopeptidase)
- pelo (pelota mRNA surveillance and ribosome rescue factor)
- psen2 (presenilin 2)
- psenen (presenilin enhancer, gamma-secretase subunit)
- rad21a (RAD21 cohesin complex component a)
- rpl24 (ribosomal protein L24)
- rps14 (ribosomal protein S14)
- rps4x (ribosomal protein S4 X-linked)
- rps5 (ribosomal protein S5)
- rpsa (ribosomal protein SA)
- rsl1d1 (ribosomal L1 domain containing 1)
- rsl24d1 (ribosomal L24 domain containing 1)
- sec11a (SEC11 homolog A, signal peptidase complex subunit)
- si:ch1073-174d20
- si:dkey-17e16
- si:dkey-37o8
- snu13a (SNU13 homolog, small nuclear ribonucleoprotein a (U4/U6.U5))
- snu13b (SNU13 homolog, small nuclear ribonucleoprotein b (U4/U6.U5))
- spcs1 (signal peptidase complex subunit 1)
- sppl2b (signal peptide peptidase like 2B)
- sppl3 (signal peptide peptidase 3)
- srbd1 (S1 RNA binding domain 1)
- tmem208 (transmembrane protein 208)
- ubl5 (ubiquitin like protein 5)
- zgc:114200 (zgc:114200)

Gene list: cellular protein metabolic process (GO:0044267)
